Kinase: ABL2 (ABL proto-oncogene 2, non-receptor tyrosine kinase)
Species: Homo sapiens
Database: KEA3, mentha library
Content: binding partners from mentha

Interacting proteins (54):
ABI1, ABI2, ABL1, ABL2, AR, AXL, BAG5, CASS4, CAT, CD84, CDC37, COXFA4L3, CRK, DOK1, EGFR, EPHB2, ERBB2, ERBB3, ERBB4, FBXO38, FYN, GPX1, GRB2, HCK, HRAS,
HSPA8, HSPBP1, JAK1, KIT, LRRK2, MAP3K10, MDM2, MED28, MET, NCK1, NCK2, NEDD4, NEDD4L, NTRK1, OIP5, PECAM1, PIK3R1, PIK3R3, PKM, PLCG1, PSMA7, PTPN18, RIN1, SF1, SORBS2,
SRC, STAT3, TPD52L1, TRIP10
